Organism: Mus musculus
Source: MSigDB 2026.2.Mm, Mammalian Phenotype Ontology

Members (8):
- Crtac1 (cartilage acidic protein 1)
- Gli3 (GLI-Kruppel family member GLI3)
- Map3k12 (mitogen-activated protein kinase kinase kinase 12)
- Pou3f1 (POU domain, class 3, transcription factor 1)
- Robo1 (roundabout guidance receptor 1)
- Robo2 (roundabout guidance receptor 2)
- Sema7a (sema domain, immunoglobulin domain (Ig), and GPI membrane anchor, (semaphorin) 7A)
- Tbr1 (T-box brain transcription factor 1)

Set: MP_ABNORMAL_OLFACTORY_TRACT_MORPHOLOGY
any structural anomaly of the nerve-like, white band composed primarily of nerve fibers originating from the mitral cells and tufted cells of the olfactory bulb, but also containing the scattered cells of the anterior olfactory nucleus
Exact source: MP:0005237
